3'-tyrosyl-DNA phosphodiesterase activity
Bos taurus, Gene Ontology annotations

Catalysis of the hydrolysis of 3'-phosphotyrosyl groups formed as covalent intermediates (in DNA backbone breakage) between DNA topoisomerase I and DNA.

Identifier: GO:0017005
Parent terms: is a tyrosyl-DNA phosphodiesterase activity
Aspect: molecular function
Evidence codes: IEA electronic annotation

Genes annotated directly (1):
- TDP1 (tyrosyl-DNA phosphodiesterase 1): enables, IEA
